GO Biological Process Annotations 2023
Organism: Homo sapiens
Source: Harmonizome
curated annotations of genes with biological processes

ADPGK, PFKM (glycolytic process through fructose-6-phosphate)
BRCA1, CTBP1, NOC2L, SET, THAP7, TWIST1 (negative regulation of histone acetylation; Any process that stops, prevents, or reduces the frequency, rate or extent of the addition of an acetyl group to a histone protein. (Gene Ontology, GO_0035067))
DHX36, ZFP36, ZFP36L1 (regulation of intracellular mRNA localization)
PTPRC (plasma membrane raft localization)
MSH6 (meiotic mismatch repair; A system for the identification and correction of base-base mismatches, small insertion-deletion loops, and regions of heterology that are present in duplex DNA formed with strands from two recombining molecules. Correction of the mismatch can result in non-Mendelian segregation of alleles following meiosis. (Gene Ontology, GO_0000710))
CCP110, DZIP1, FOXJ1, RTTN (ciliary basal body organization; A process that is carried out at the cellular level which results in the assembly, arrangement of constituent parts, or disassembly of a ciliary basal body, a short cylindrical array of microtubules and associated proteins found at the base of a eukaryotic cilium (also called flagellum). (Gene Ontology, GO_0032053))
MRE11 (mitochondrial double-strand break repair)
CFL1, CFL2, DSTN (actin filament fragmentation)
NLGN1 (cell-cell adhesion involved in synapse maturation)
APOBEC3A (clearance of foreign intracellular DNA)
NUP98 (telomere tethering at nuclear periphery)
EIF4G1 (positive regulation of mRNA cap binding)
NR1H4 (nitrogen catabolite activation of transcription; A transcription regulation process in which the presence of one nitrogen source leads to an increase in the frequency, rate, or extent of transcription of specific genes involved in the metabolism of other nitrogen sources. (Gene Ontology, GO_0090294))
DLD, DLST, KAT2A, OGDH (histone succinylation)
SULF1 (regulation of prostatic bud formation; Any process that modulates the rate, frequency, or extent of prostatic bud formation, the morphogenetic process in which a region of the fetal urogenital sinus epithelium is specified to become the prostate, resulting in prostate bud outgrowth. (Gene Ontology, GO_0060685))
ABCA2, CHP1, FABP3, SLC27A1 (regulation of phospholipid biosynthetic process; Any process that modulates the frequency, rate or extent of the chemical reactions and pathways resulting in the formation of phospholipids. (Gene Ontology, GO_0071071))
GRSF1, PNPT1, SUPV3L1 (regulation of mitochondrial RNA catabolic process; Any process that modulates the frequency, rate or extent of the chemical reactions and pathways involving catabolism in the mitochondrion of RNA transcribed from the mitochondrial genome. (Gene Ontology, GO_0000960))
ISL1 (peripheral nervous system neuron axonogenesis; Generation of a long process from a neuron whose cell body resides in the peripheral nervous system. The axon carries action potential from the cell body towards target cells. (Gene Ontology, GO_0048936))
IL10, IL2, XBP1 (positive regulation of plasma cell differentiation; Any process that activates or increases the frequency, rate or extent of plasma cell differentiation. (Gene Ontology, GO_1900100))
MNAT1, SUB1, TOP2A (negative regulation of DNA duplex unwinding)
CR1 (immune complex clearance by erythrocytes)
SLC5A5, SLC5A6 (iodide transmembrane transport)
DPPA3 (negative regulation of DNA demethylation; Any process that stops, prevents or reduces the frequency, rate or extent of DNA demethylation. (Gene Ontology, GO_1901536))
AIFM2, GPX4, SLC7A11 (negative regulation of ferroptosis)
DRD1, DRD2, SPTBN4 (adult walking behavior; The behavior of an adult relating to the progression of that organism along the ground by the process of lifting and setting down each leg. (Gene Ontology, GO_0007628))
HOGA1, SDS, SRR (pyruvate biosynthetic process; The chemical reactions and pathways resulting in the formation of pyruvate, 2-oxopropanoate. (Gene Ontology, GO_0042866))
AQP1, AQP2 (cellular response to mercury ion; Any process that results in a change in state or activity of a cell (in terms of movement, secretion, enzyme production, gene expression, etc.) as a result of a mercury ion stimulus. (Gene Ontology, GO_0071288))
ALDH3A2, PECR (fatty alcohol metabolic process; The chemical reactions and pathways involving fatty alcohol. (Gene Ontology, GO_1903173))
CRTAM, TRA, TRB (detection of tumor cell; The series of events in which a stimulus from a tumor cell is received and converted into a molecular signal. (Gene Ontology, GO_0002355))
CDHR2, CDHR5 (intermicrovillar adhesion)
